MOXD1 (Homo sapiens): relations recorded in MSigDB transcription factor motif sets

MOXD1 has its expression controlled by ALX1; NF1; POU2F1; TRAF4.